# CBX4

Organism: Homo sapiens
Source: miEAA, TransmiR Transcription factors precursor

microRNAs (3):
hsa-mir-424, hsa-mir-503, hsa-mir-6752
